Organism: Homo sapiens
Source: miEAA, miRPathDB GO Molecular function mature

microRNAs (1):
hsa-miR-296-3p

microRNA set: peptide-methionine (R)-S-oxide reductase activity
